# hsa-miR-3142

Organism: Homo sapiens
Source: Harmonizome dataset TargetScan Predicted Nonconserved microRNA Targets
Set type: microRNA
Association: target gene-microRNA associations predicted using nonconserved miRNA seed sequences
Measurement: association by computational motif search

Genes (287):
ENSA, KRCC1, LRTOMT, ZNF419, SLC7A10, SEMA6C, MED4, NR3C1, TMPRSS3, SMARCC1, WDR87, CTSO, IL17B, AXL, PRKCI, ABCE1, PHC3, ZNF555, SLC12A6, FERMT2, SORL1, SLC17A5, ARHGAP6, RAP1B, MMP19,
APBB3, ZNF773, ZNF571, SLC29A3, SANBR, APOL6, UBR5, CALD1, AHCYL1, CLEC5A, NDUFA10, GABRA1, NMNAT1, GJB2, MYO16, OLFM3, RUMY1, THRSP, RUMY4, ZNF416, SENP8, UPB1, PTAR1, MACC1, NXPH4,
RUMY2, ABCD2, DNER, SCG2, ADAT2, CPA6, SPANXN1, DOCK9, BTBD1, INKA2, RBM24, ZNF22, GON7, FUCA2, CTDSP2, SNX19, IL1RAP, EIF3J, C3orf18, PIAS3, SFRP5, ANOS1, SOCS5, CTC1, DEDD2,
DUSP3, STK38L, GAREM1, RASSF5, SRY, HSD17B4, GJB7, FAXDC2, ZMYND15, OR51E1, SRPRA, KDM1B, C11orf87, ZNF586, PAN3, YPEL5, KIFBP, PPM1B, CLDN12, NT5DC1, SEH1L, ZXDB, DTHD1, VTCN1, SULF1,
EMP2, DNASE2B, PLSCR1, SLC24A1, TDP1, CUL2, MAGEB2, SYCE1, H2AJ, ZNF283, RPL39, KCNIP4, FANCF, GNG12, RDH10, MED13L, PIGU, PRH2, ZNF684, ZNF530, PIGN, MMADHC, GABRG1, PBRM1, EIF4A2,
VPS13B, KLRG1, DIRAS3, HOXD13, TBCEL, ZFYVE27, CEP162, WDR86, CARMIL1, RUFY2, GOT2, FGF5, TPD52L3, WDFY3, BNIP5, PPP2R1B, NEMP2, MEP1A, MS4A3, SNPH, UBE2Q2, ZNF780B, OSBPL9, SPCS3, AKNA,
BNIPL, KCNK13, SPARC, GDI2, OMD, ZNF304, SGCD, ZNF671, PHETA1, LRBA, SEC14L2, MAOA, ZNF763, CENPA, YTHDC2, VPS4B, TRPM6, CCDC14, SLC34A1, ARL15, ZNF470, CFAP184, MSANTD3, ST3GAL4, LMO3,
MMP20, BCR, SMIM8, SUSD6, DNAJC6, DDI1, BCAT1, UBASH3B, CLPS, SMPD3, TMEM236, TDRD9, SLCO1B1, KRR1, SEPSECS, ZNF367, CPT1A, CEP152, KAZN, GPR158, SELENOS, GABRA3, C15orf61, RNF24, SLC25A34,
C10orf95, EEF1A1, OGFR, ABAT, PLA2G3, MCMDC2, ANLN, MPIG6B, ZNF257, UPF2, CHCHD4, METTL6, ESCO1, PTGS1, TRAF6, EXOC7, SLC22A5, RHD, RPN1, IDI1, HSD3B7, PI4K2B, GEN1, ZNF169, ZNF587,
ST6GALNAC3, DIMT1, MAVS, IL6R, VPS13C, RHCE, IKBIP, AAR2, GOLPH3, SLC6A15, KIF24, DDIT4L, PSD3, EDAR, UBE2O, GATA6, RAB38, FBLN5, GTF2IRD1, CD2AP, JMY, ZWINT, RHOBTB3, REEP4, TLR3,
CACNA1S, TMEM182, THUMPD3, PPP1R3G, KCTD2, ATP6V0E2, NAA30, RFK, SLC9A5, SPO11, PLA2G2F, CWF19L2, ABHD6, NALF1, VEGFC, NKG7, NEMP1, FAM53A, PURG, PHACTR2, CDH20, DYTN, SMARCC2, EEF1AKMT2, UBXN4,
GADD45G, FBLIM1, GRIA4, SLC35A2, ST13, UBE2Q1, CA5B, SNRPE, FCAMR, ELF2, VMA22, CELF2

Link: http://www.targetscan.org/cgi-bin/targetscan/vert_70/targetscan.cgi?mirg=hsa-miR-3142
